Disease: Alport Syndrome, X-Linked
Species: Homo sapiens
Database: DisGeNET, all sources
UMLS: C1567742
Class: Disease or Syndrome

Score 0.3 or more (5):
- COL4A3 (collagen type IV alpha 3 chain)
- COL4A5 (collagen type IV alpha 5 chain)
- COL4A4 (collagen type IV alpha 4 chain)
- MYH9 (myosin heavy chain 9)
- NPHS2 (NPHS2 stomatin family member, podocin)

Score below 0.1, mostly text-mined (8):
- COL4A6 (collagen type IV alpha 6 chain)
- REN (renin)
- APOE (apolipoprotein E)
- CFH (complement factor H)
- LAMB2 (laminin subunit beta 2)
- MTHFR (methylenetetrahydrofolate reductase)
- PAX2 (paired box 2)
- PON1 (paraoxonase 1)
